# Coronary Microvascular Disease

Organism: Homo sapiens
Source: DisGeNET, all sources
Class: Disease or Syndrome

Score 0.1 to 0.3 (1):
- LAMA2 (laminin subunit alpha 2)

Score below 0.1, mostly text-mined (44):
ANKH, DAG1, ANK1, POMT1, JAK2, POMT2, CAD, CAPN3, TGFB1, ACTN3, BGN, VPS51, CHKB, COL6A3, ACE, DMD, FKTN, FGFR3, GJA1, IFNA1, IFNA2, IFNA13, IGF2R, ITGA7, LAMB1,
LGALS4, LMNA, MPI, PDGFRB, PPARG, ROM1, SGCA, ST3GAL4, SOX9, SRC, TIMP1, TP53, VAV1, CCDC6, DYSF, TNFSF11, CD177, FKRP, B4GALNT2

UMLS: C2827469
